REST (RE1 silencing transcription factor)
Homo sapiens, ChEA3 tissue library, fibroblast

Content: genes co-expressed with the factor in samples of this tissue

Co-expressed genes (300):
RIF1 SKIL MTRNR2L1 CYP46A1 ZNF121 PUS7L DCP2 ATF7IP ZNF460 EVI5 MTRNR2L8 MTRNR2L12 TOPORS SHPRH MTX3 TJP1 TGS1 VMA21 BPTF CCDC88A ZNF644 SETD2 FAM133B JMJD1C NUP155
BCLAF1 XRN1 GCC2 PRR14L ZNF770 ZNF451 BRWD1 PPP1R12A G3BP1 PRKCI WNK3 CBX5 SRFBP1 ZNF141 HAUS6 SET GTF2H2 CHD1 TCERG1 UBA6 CCDC169 ZNF43 RC3H1 BCAT1 RESF1
NAA15 ERCC6L2 ORC2 TOR1AIP2 PTPN2 PUM3 MTRNR2L6 PRPF40A BRWD3 PCM1 ZNF195 RB1CC1 U2SURP CD2AP DST CCDC186 UBE3A ZNF480 PPIP5K2 TRIP11 GPBP1 TAOK1 BAZ2B SYNE2 FRYL
EDRF1 N4BP2 N4BP2L2 LTN1 AP000769.1 PSMD12 RO60 ESCO1 PWWP2A HELZ WAPL CENPC ZCCHC7 RFC1 ZNF286A TMTC3 ALMS1 RBM27 POMK TMEM170A KIAA1586 CHD9 AFG2A ZNF486 NAA25
PTBP3 PHF14 KPNA4 SMG1P5 TET1 LARP4 SMAD5 STYX PALS1 USF3 NME7 CEP350 PARG ZNF462 TIGD1 UBN2 POLR1F USP46 C2orf69 NPM1 MRPL42 ZNF69 WRN SMC6 POU2F1
XPO4 SMG1P1 SMG1P3 MTMR9 ZMYM1 PPP4R2 MED13 PPIL4 PALS2 SRSF3 ADAM32 FGD4 EML4 NOL9 CUL5 TOP2B ZNG1A TMEM167A DDX52 ZNF708 ZNF518A PDCD10 KIF2A PHIP DIAPH2
ZNF562 MTRNR2L10 ZNF813 PPP6R3 SP4 SACS PPAT PHF3 PKIB PIK3C2A ZNF724 MARCHF7 SACK1F CPSF2 XRCC2 RNMT BDP1 PKN2 R3HDM1 TMEM209 EIF4E SRPK1 TPP2 USP45 HEATR1
ZNF322 HLTF VCPIP1 NANOG ZNF800 TRIM24 ZNF850 PIBF1 ZNF92 MRPS30 MTRNR2L11 PHACTR2 CCDC138 CYCS ZNF808 PARGP1 HIVEP1 CEP78 ATRX MIS18BP1 BNIP2 MYSM1 TPR ZNF197 SCAF11
RANBP2 MCPH1 ENAH ESF1 USP34 MOB1B MPHOSPH9 ZNF398 ATAD2B ZNF107 ARL5B HELLS ZNF525 CASP8AP2 ZNF33A NEMF CORO2A PDS5B HNRNPH1 PTPN4 EIF3M DDX18 CSTF3 USP9X PCDH11X
SLC39A10 MIB1 CEBPZ AGO1 USO1 TMEM33 LIN7C CCND2 TMEM106B CEP290 TUNAR ELK4 ZNF571 SMARCA5 SMARCAD1 GRK3 NLK DCUN1D1 FOXN2 EEA1 SCYL2 SMARCC1 TBC1D31 NHLRC2 MAP4K3
SMC3 ZNF814 NDUFAF4 QTRT2 BBX KANSL1L GOLGB1 AP002962.1 NIFK CCDC144A YES1 RP11-484L7.2 MYO5C ZFX CAPZA2 ZNF681 BTF3L4 ZNF639 THUMPD1 STXBP3 PPM1B AGO3 EIF2S3 KMT2E NOTCH2NLA
BMPR1A NIPBL PLEKHA5 TRMT10C ZNF677 CNOT7 GPATCH2L SLF2 SLC26A2 UBLCP1 KLHL7 APPL1 B3GAT1 SLFN12L OTUD6B NBN RDX ANKRD36 SMN2 LRIG2 GCNT2 BRCA2 BSPRY STK17B EPB41L4A
